Organism: Schizosaccharomyces pombe
Source: Gene Ontology annotations
Aspect: cellular component
Evidence codes: IBA biological aspect of ancestor; IEA electronic annotation; ISO sequence orthology

Genes annotated directly (4):
- emc10 (protein Emc10): part of, ISO
- emc5 (protein Emc5): part of, ISO
- emc1 (protein Emc1): part of, IEA; IBA
- emc6 (protein Emc6): part of, IEA; IBA

Genes annotated directly: part of, IBA (4):
- emc3 (protein Emc3)
- emc4 (chaperone EMC4)
- emc7 (protein Emc7)
- oca3 (TPR repeat-containing protein Oca3)

GO term: EMC complex
A transmembrane protein complex located in the endoplasmic reticulum (ER) involved in the insertion of newly synthesized proteins in the membrane of the ER. In S. cerevisiae, it has six members: EMC1, EMC2, AIM27, EMC4, KRE27, and EMC6.
Identifier: GO:0072546
Parent terms: is a membrane protein complex; is a endoplasmic reticulum protein-containing complex; part of endoplasmic reticulum membrane
